# RP11-705O3.1

Organism: Homo sapiens
Source: miEAA, NPInter mature

microRNAs (1):
- hsa-miR-106a-3p
